Organism: Homo sapiens
Source: miEAA, miRPathDB GO Biological process mature

microRNAs (2):
- hsa-miR-33a-5p
- hsa-miR-33b-5p

microRNA set: endoplasmic reticulum tubular network organization
